Set: negative regulation of protein phosphorylation (GO:0001933)
Species: Drosophila melanogaster
Database: FlyEnrichr library GO Biological Process GeneRIF
Set type: genes linked to the term through PubMed papers that mention both

Genes (15):
AGO1 CYLD hh HmgD hpo Hrs LIMK1 Mef2 Mkp3 Slbp slmb Smurf Tak1 tay tim
